Organism: Homo sapiens
Source: Harmonizome dataset GWASdb SNP-Disease Associations
Set type: disease
Association: gene-disease associations by manual GWAS curation
Measurement: genetic association by data aggregation from genome-wide association and other genetic association studies

Genes (973):
TLR1, TLR10, TLR6, FAM114A1, WDR36, IL33R, STAT6, TSLP, IL1R1, IL18R1, IL36R, HLA-DQA1, TSBP1, LPP, MSH5, IL18RAP, PVT1, PLCL1, SLC9A4, HLA-DRA, CFB, EMSY, HLA-DQB1, FNDC3A, MICA,
NFATC2, GSDMB, SMAD3, NFKBIL1, BTNL2, ORMDL3, NOTCH4, BOLL, IL33, IKZF3, ADAD1, IL2, ZPBP2, ATP6V1G2, DDX39B, BLTP1, LINC00299, HLA-A, TPD52L3, COL6A5, CEP350, TTC6, RFTN2, SLC19A1, CLEC16A,
WHR1, STAT4, MAP3K5, PEX14, LRRC32, FHIT, PBX2, LRRC3C, HSPD1, MOB4, HCG23, ADAMTS20, IL13, SF3B1, MUCL3, GSDMA, PRRC2A, DACH1, PKDCC, IMMP2L, ADIPOR2, IL2RA, CAMK4, GLDC, RANGAP1,
MUC22, ITPR3, ZC3H7B, IL21, NELL1, KIF1B, AGPAT1, ZNF521, NPAS3, ELL, BAG6, MIPOL1, RBFOX3, CCHCR1, ABCF1, GPANK1, GPSM3, C6orf15, TRAP1, TCF19, ST6GAL1, PPT2, CASC2, FAF1, HSPE1-MOB4,
NAV2, ANKRD44, SSBP4, DDX6, ISYNA1, LTA, SKIC2, MED24, TM6SF1, IL4R, RORA, ANO10, ANAPC1, PIBF1, DENND5B, IL21R, THRA, NETO1, KCNIP4, NRROS, RAC1, TRIM31, GSAP, JAZF1-AS1, UBAC2,
BNC1, UNC5C, VARS2, SFSWAP, AKIRIN2, JAZF1, CREB5, LTK, NEDD4L, WIZ, AKAP8L, KIRREL3, MUC21, WWOX, NRG3, BACH2, VARS1, AHCYL2, NCKAP5, DAGLB, HIVEP3, SORCS2, SIK2, MAEL, AKAP8,
SH2B3, HIPK3, ZHX2, HDGFL3, PALS2, BSND, HLA-C, RELL1, DISC1, TMEM59L, RNF39, KLHL26, BAG3, SOX6, LOC100506422, EHMT2, HCG18, TRPC4AP, PTPRC, DNAJC6, LRP2, POLR1H, IKZF2, TPST2, ZAN,
HLA-DPA1, LOC100506127, MRPL4, POU2AF1, ATP8B2, HLA-DOA, ATXN2, TNPO3, GSDME, TSNAX, PRDM16, NRXN1, HS3ST4, NPSR1, RFTN1, TSNAX-DISC1, MBD5, HS6ST3, B3GALT5, PSORS1C3, NDFIP1, PRRT1, WWC1, C2, PKP4,
RNASET2, HCG9, BHMT2, PEX5, PGD, ORAI2, PDE4B, EGFL8, RNF5, PAMR1, ITPKA, PRUNE2, HLA-DOB, NCAM2, BRD3, NEGR1, BICC1, GGT7, ATAT1, HDAC11, DSCAM, GUCY2EP, CDKAL1, RERE, CSF1R,
POU5F1, MAMDC4, COL11A2, TRAF3, GFRAL, CHADL, ESR1, VWA8, EDF1, HECTD4, TMPRSS15, MYO9B, CXCR5, PSORS1C1, L3MBTL2, MDC1, TEX41, SUFU, EP300, COL5A1, LAYN, GTF2I, TMEM232, GLB1, CD9,
TM9SF2, LCN1, TENM4, ZBTB38, SMAD2, UST, PEBP4, MICB, HCG22, IGSF21, NAALADL2, OR5H2, UBTF, CUX2, KIF24, MUC5B, EIF2AK4, YEATS2, PRICKLE1, MRPS27, TAFA5, UBE4B, ITGB8, GABBR2, HLA-DPB1,
CHRNA2, SLC44A4, DDX43, CREB3L2, NKAIN2, RTF1, AGER, IL7R, PVR, IPCEF1, TNXB, FGF14, DNMT1, GAB2, SRRM4, USP35, MACROD2, CORT, TNFRSF10A, IMPA2, COL24A1, IL12RB2, HLA-DQB2, C1QTNF6, TNIP1,
ITGAM, UBE2L3, ETS1, ABO, CD247, TNFAIP3, LOC100506023, MGAT3, TSHR, TNFRSF13B, NPRL3, ZMIZ1, TG, CNTNAP2, PXK, ELMO1, KIAA0319L, UBASH3A, NAB1, PTPRK, ARHGAP31, SLAMF6, TYR, CSMD1, ICA1,
TMEM39A, GPR19, ARID5B, SMARCB1, LRMDA, PHRF1, CD80, PUS10, YDJC, ANXA11, RASGRP3, BANK1, HLA-J, TAGAP, ANKRD55, SOX5, BLK, LINGO2, TNFSF15, IKZF4, SAMD9L, TRAF1, ADARB2, ATG5, LUC7L,
ANKS1A, FCRL3, FANCA, SPIB, MACIR, AVEN, FOXP1, LINC00305, RPGRIP1L, SCUBE1, GRB2, GLI3, BLTP3A, RPL3, CLCA1, BANP, REL, RAMP1, BBS5, LAMC2, EXOC3L4, TMPRSS6, GRK4, PTPN2, CDKN1B,
MMEL1, WDFY4, UPK1B, DPH2, ABCC9, STPG2, TTC7A, ILRUN, MPP1, RHPN2, TMTC1, CCR6, PLCB1, SLC15A4, RAD51B, RSBN1, ITPR1, XKR6, NTM, TNFSF8, ITGAX, B4GALT1, TIMMDC1, SGCZ, OPCML,
ROBO2, GFRA1, ZNF423, IGF2BP3, CNTN5, CNTN4, MOG, RPS6KA4, ABCF2, MICAL3, FCGR2A, CEP128, FAM167A-AS1, MOB3B, SPRED2, LRRC18, UBE2E2, KMT5B, GRIK4, MTSS1, ST8SIA5, SORCS1, STK32B, BTN2A1, IRF4,
TNFRSF1A, ICOSLG, SLC1A2, DENND1B, GTF2H4, CD40, SLC16A12, USH2A, LYN, IRF5, GZMB, ICOS, PLEK, AFF1, SLIT3, DOK6, CARD11, ELF1, LAMB1, UQCC2, FCRL1, CTLA4, TRIM15, CTNNA3, MTCH1,
KALRN, KIF5A, CREBL2, HIP1, PLCL2, MED1, INAVA, TMEM187, CLDN10, PALM2AKAP2, SLC38A10, COL17A1, HERC2, CASP7, FADS1, RECK, LOC100288310, TRIM26, NEU1, TP63, APOM, FAM107A, ZFP36L1, CACNA1I, RAC2,
ARMC9, TNF, SMOC2, TICAM1, NFIA, SEPHS1, NMNAT2, CDK12, SDK1, MALRD1, CEP43, HSPA1L, PRR5L, APOE, FRMD4B, ALDH1L2, FBXL20, NELFE, SLC17A8, PPP1R12B, SNORD48, MX1, RYR2, MCAT, CDH4,
PAX3, GRIK1, ITGB3, PLCG2, LRRTM4, STX17, EGF, CEP131, SLA, MANBA, MYNN, FOXP2, ZSCAN26, ZNF112, ARMC3, SNTG1, PLEKHA1, CLRN1-AS1, RALGAPA2, IFI16, AAA1, TAP2, ITGA11, STAB2, GRB10,
ELL2, VAV2, WNT3, EPAS1, TRIM5, CCDC88B, PLAC9, DLG2, CD5L, LBH, SBF1, LOC729911, SLC22A5, SMYD2, SMYD1, EPB41L2, LEF1, TPTE, LOC286190, CCDC40, TMEM132D, SLIT1, HFE, SHISA6, COL19A1,
MYO16, PARVB, CPNE8, CACNB1, ITK, CD28, APOLD1, AUH, ST3GAL3, PFKFB3, NXPH1, ATP8B1, CNTNAP5, EYS, TRIM6, PRKG1, CTIF, SORBS1, SKI, PTPRT, LINC00469, NTNG2, RTCB, PDE1C, POU6F2,
SLC29A3, ANGPT1, HNRNPK, SLC36A1, ALPK2, RUNX3, CHD2, CDH13, AUTS2, JAKMIP1, TOPAZ1, AGR2, ETV6, EIF2B4, LOC100505940, ABI3, CDK18, REC114, PLD5, LBR, NEK6, ANXA6, CPVL, PRKN, CNTN1,
MTTP, PIK3AP1, NSMAF, FRY, LBP, SLC8A3, DYRK1A, ZNF804B, TMEM182, CYFIP2, SLC26A3, ANO2, FMNL2, GPM6A, EVA1A, ACO1, LRRC4C, PDSS2, TOMM40, IQSEC3, FCRL2, LY6G6C, ZNF217, MAPT, KLK2,
CNN1, MPRIP, MAGI1, EFCAB6, APOBEC4, GRM3, LOC100132735, DSTN, MDGA2, ZSCAN31, ALPK1, PPP2R3C, PLEKHA7, GPR158, ABCC6, CACNA1E, OR4A15, ABCB9, DNAH10, PTGER3, SEZ6L2, CEP170B, BEND7, DNAL4, TAF3,
SGIP1, HYDIN, SYT9, COLEC12, PROX2, MON2, PRKD1, ATF6, TTLL2, SYNGR1, GALNT2, CADPS, SLC31A1, TMEM255B, TEK, IGFBP7, TENT2, TMC2, HRH1, DNER, LOC100132731, HUNK, TBC1D14, LOC643962, DNASE2B,
HSPA1B, PGBD1, TGFBR3, PPTC7, ACOX1, BORCS8-MEF2B, PNOC, PTPRR, VPS13C, LRP1B, MEGF10, PTGFR, PRICKLE2, UMODL1, RAB3C, DOCK2, PLCH1, EMC9, STARD13, CDH18, SPECC1, DYSF, PRKCZ, HECW1, SRCIN1,
THSD4, DCBLD1, CYP1B1, PLXNA4, CALD1, TNFRSF11A, CNDP2, LINC00466, DGKQ, FNDC3B, RBMS3, ASAP1, PHACTR2, PUM1, NUP98, CIB4, ST3GAL1, DTNBP1, LOC284395, AFG2A, PTCHD4, LACTB, ABTB2, SRBD1, SLC6A13,
TSPAN11, LDB2, ITPK1, VWA7, RYR3, GALNT17, PPM1H, POU2F1, CACNA2D1, MLLT3, SLC4A4, VAV1, KIF26B, RGS1, FOXD3, TBC1D22A, MAML3, ARHGAP44, LUZP2, PHLDB2, GABRB1, BCRP2, SHISAL2A, TSPAN18, LTF,
TIPRL, DSC3, PCSK6, FERMT1, HIC2, TP53, TASP1, BTN3A2, NUTM1, CCSER1, CCDC91, CLYBL, DPP10, IKBKE, DNAH8, PGM1, ATP6V1E1, SENP3, CCN4, STAC, RTKN2, BCL2, PRH1-PRR4, IKZF5, DAAM1,
THEMIS, KIFAP3, DOCK4, KCNK10, PCDH11Y, SNED1, ADGRL2, CSMD3, ERC2, TSPAN16, IRAK2, VPS13A, NOL10, ZNF677, RIN2, CHODL, BORCS5, GHSR, AGPAT2, POLN, SEC22A, LCT, C1QB, ARPC5, AGTR1,
SMARCA2, NTF3, ARPC1A, SUSD3, DIPK1C, CADPS2, FBXO32, OPHN1, HPGDS, MYO5A, MYL2, ALG9, VAV3, MYO1D, ANKRD6, ZNF496, PPP3CA, STIM1, SHISAL1, L3HYPDH, CPM, LRRK2, PLEKHG5, FFAR4, GLIS3,
WT1, NCR2, NCS1, PDE8A, LPAR1, SHISA9, ERGIC1, ABCC8, FAM24A, AVL9, MEGF11, PRAG1, LAMA2, WSCD1, DNAH12, ZNF667, NNT, HPSE2, KANK4, LIN7A, SLC35D1, VIM, CORO1C, SEMA5A, RASSF2,
LRRC20, UROC1, CACNA1A, NUF2, PKN2, NTNG1, NKAIN3, L3MBTL4, CALN1, PPARA, MAMLD1, ATXN1, IVD, BMPR1B, CBLB, TGFB2, ROR1, ANK1, UBE2Q2P1, DHRS3, PIEZO2, VSIG2, PKD1L2, BID, FRMD4A,
RNF144A, RGS10, TGM3, KIAA1217, ZNF385D, PTPRM, RRN3, PTPN22, LOC100506274, OR51E2, E2F3, ADI1, BSN, SOX2-OT, PDPN, IFIH1, PLGRKT, VWC2L, ZNF451, CAPN14, METTL18, CAGE1, IP6K3, BARX2, DNAH14,
FAM135B, VSTM4, ADCY5, GALNTL6, TAF7L, ADRA1B, TFIP11, STARD3, DGKG, CSN1S2BP, KIAA0319, NUAK1, SRRD, NRXN3, MAGED1, IGSF23, POLR1HASP, SLC39A11, EDA, SH3GLB2, BEST3, CAMKMT, MIER1, PSTPIP1, IDO2,
MORN5, PHTF1, GNA14, TOX, HTR2C, KIAA1549, STMN2, NFATC1, SIL1, KCNAB1, TP73, ZPBP, TBX5, NKX2-3, PDE4D, LOC401324, SCAMP5, RAPGEF4, SYT1, PATJ, BCL2L15, VAC14, CTNNA2, SLC16A1, TCAP,
CD226, FGD5, FNDC1, MIR99AHG, CDC42BPA, ASTN2, LDLRAD3, PRDM10, COX20, TMEM44, CIPC, PRAM1, ACSF3, DCN, APCDD1L, NTN1, RNF213, MSRA, RSPO4, MS4A10, ATP2B3, PKIB, IRF2BPL

Set: hypersensitivity reaction disease
An immune system disease that is caused by abnormal immune responses. (Human Disease Ontology, DOID_0060056)
Link: http://jjwanglab.org/gwasdb/gwasdb2/gwasdb2/go_trait/DOID:0060056
